extracellular matrix constituent conferring elasticity
Xenopus tropicalis, Gene Ontology annotations

A component of the extracellular matrix that enables the matrix to recoil after transient stretching.

Identifier: GO:0030023
Parent terms: is a extracellular matrix structural constituent; is a structural molecule activity conferring elasticity
Aspect: molecular function
Evidence codes: IBA biological aspect of ancestor

Genes annotated directly (1):
- emilin1 (elastin microfibril interfacer 1): enables, IBA
